GO term: CTP salvage
Species: Homo sapiens
Database: Gene Ontology annotations
Description: Any process which produces cytidine 5'-triphosphate (CTP) from derivatives of it, without de novo synthesis.
Identifier: GO:0044211
Synonyms: CTP biosynthetic process via salvage pathway; cytidine 5'-triphosphate salvage
Parent terms: is a CTP biosynthetic process; is a pyrimidine ribonucleotide salvage
Aspect: biological process
Evidence codes: IDA direct assay; IEA electronic annotation

Genes annotated directly (3):
- UCK1 (uridine-cytidine kinase 1): involved in, IDA PMID:11306702; IEA
- UCK2 (uridine-cytidine kinase 2): involved in, IDA PMID:11306702; IEA
- UCKL1 (uridine-cytidine kinase 1 like 1): involved in, IEA
